# base-excision repair, gap-filling

Organism: Xenopus tropicalis
Source: Gene Ontology annotations
Aspect: biological process
Evidence codes: IBA biological aspect of ancestor

Repair of the damaged strand by the combined action of an apurinic endouclease that degrades a few bases on the damaged strand and a polymerase that synthesizes a 'patch' in the 5' to 3' direction, using the undamaged strand as a template.

Genes annotated directly (2):
- pold1 (polymerase (DNA directed), delta 1, catalytic subunit): involved in, IBA
- pole (polymerase (DNA directed), epsilon, catalytic subunit): involved in, IBA

Identifier: GO:0006287
Parent terms: is a DNA metabolic process; part of base-excision repair
